# positive regulation of acrosome reaction

Organism: Bos taurus
Source: Gene Ontology annotations
Aspect: biological process
Evidence codes: IBA biological aspect of ancestor; IEA electronic annotation; ISS sequence or structural similarity

Any process that activates or increases the frequency, rate or extent of the acrosome reaction.

Genes annotated directly (5):
- CCDC87 (coiled-coil domain containing 87): involved in, IEA
- GLRA1 (glycine receptor alpha 1): involved in, IEA
- IQCF1 (IQ motif containing F1): involved in, ISS; IBA
- PRSS37 (serine protease 37): involved in, ISS; IBA; IEA
- ZP3 (zona pellucida glycoprotein 3): involved in, IEA; ISS; IBA

Identifier: GO:2000344
Parent terms: is a regulation of acrosome reaction; is a positive regulation of reproductive process
Regulates: positively regulates acrosome reaction
